Transcription factor: NR3C1 (nuclear receptor subfamily 3 group C member 1) (part 7 of 10)
Species: Homo sapiens
Database: UniBind robust binding sites
Method: ChIP-seq peaks with a well-placed motif match, within 1000 bases of a transcription start site; from most of the collection's experiments

Genes with a site, most supported first, continued:
ENSG00000267472, WIPI1, ENSG00000289371, ENSG00000228639, LINC02003, SLC39A11, NAT9, SLC38A12, CDR2L, MRPS7, GGA3, MIF4GD-DT, MIR3678, PRPSAP1, PRCD, ST6GALNAC2, ENSG00000267168, TK1, TMEM235, ENSG00000267676, ENSG00000289689, ENDOV, RNF213-AS1, LOC400627, ENSG00000280351,
LMTK1, AC027601.3, TEPSIN, NDUFAF8, ENSG00000278200, ENSG00000289140, AC139149.1, FAAP100, TSPAN10, CCDC137, OXLD1, AC145207.2, ARHGDIA, NPB, GPS1, RFNG, MIR6787, LINC01970, HEXD, OGFOD3, FN3KRP, ZNF750, QTGAL, CLUL1, AP001178.1,
ENOSF1, YES1, AP000894.4, EMILIN2, ENSG00000289061, LOC124900407, ENSG00000277447, AP005329.3, RNU5F-3P, L3MBTL4-AS1, RPS4XP19, PPP4R1, RNA5SP450, AP005209.2, ENSG00000264714, ENSG00000267333, TUBB6, SPIRE1, AP005131.1, ESCO1, AC106037.3, MIB1, GATA6, GATA6-AS1, CTAGE1,
ENSG00000289624, AC090912.3, RMC1, ANKRD29, LINC02958, CABYR, TAF4B, AC021549.1, B4GALT6, DTNA-AS1, MIR924HG, PIK3C3, ENSG00000279319, SIGLEC15, HDHD2, MYO5B, MBD1, HNRNPA3P16, SMAD4, DCC, AC016383.1, LINC01929, MIR4529, AC027584.1, AC012301.2,
LOC105372143, LINC03110, AC016229.1, AC091576.1, KDSR, KDSR-DT, VPS4B, SERPINB5, SERPINB13, ENSG00000266304, ENSG00000278971, ENSG00000271313, CBLN2, PTGR3, AC103808.2, LOC105372209, ZNF516-DT, ENSG00000276397, ENSG00000265261, ENSG00000266844, LINC01029, AC125437.1, ENSG00000286186, ENSG00000267409, PLPP2,
RNA5SP462, SHC2, TPGS1, ENSG00000266933, CDC34, MISP, MIR3187, CFD, AC005391.1, ENSG00000267736, CBARP, ENSG00000267778, MIDN, ENSG00000288704, FAM174C, EFNA2, ENSG00000279488, NDUFS7, C19orf25, PLK5, RNU6-1223P, AC005256.1, AC012615.1, ADAT3, IZUMO4,
MOB3A, LINC01775, AC006538.1, DOHH, FZR1, HMG20B, TBXA2R, MAP2K2, STAP2, MYDGF, UHRF1, NDUFA11, ENSG00000267740, VMAC, ENSG00000267314, ENSG00000284490, TNFSF9, CD70, PEX11G, ENSG00000268614, TRAPPC5, MAP2K7, AC010336.1, SNAPC2, ANGPTL4,
RAB11B, RAB11B-AS1, ENSG00000267332, ZNF426, ZNF121, ENSG00000196605, OLFM2, AC008742.1, EIF3G, ICAM5, ENSG00000167807, FDX2, ICAM3, CDC37, MIR1181, YIPF2, TIMM29, SMARCA4, AC011442.1, LDLR, KANK2, ECSIT, CNN1, ZNF823, ZNF136,
HOOK2, RTBDN, DNASE2, AC020934.2, ENSG00000267598, C19orf53, AC008686.1, ZSWIM4, IL27RA, AC022098.2, PRKACA, LOC124904642, DDX39A, ADGRE3, ZNF333, RASAL3, CYP4F8, AC093072.1, RAB8A, CIB3, FAM32A, ENSG00000280332, C19orf44, CALR3, SLC35E1,
LOC105372295, F2RL3, OCEL1, BST2, BISPR, NIBAN3, UNC13A, FCHO1, JAK3, KCNN1, ENSG00000279262, HOMER3, ENSG00000269019, SUGP2, ARMC6, SLC25A42, ZNF101, ZNF429, LINC01785, LINC01224, ENSG00000275201, RNA5-8SP4, AC092279.1, RN7SL340P, POP4,
AC008798.2, URI1, AC008507.2, TSHZ3, ENSG00000267662, ANKRD27, RGS9BP, RHPN2, WDR88, AC008738.1, AC010485.1, GPI, PDCD2L, WTIP, SCN1B, LIN37, APLP1, SDHAF1, ALKBH6, ENSG00000248101, LOC101927572, TBCB, POLR2I, COX7A1, LINC00665,
ZFP82, CTBP2P7, ZNF382, ZNF345, ENSG00000291239, ZNF585A, ENSG00000279936, SPINT2, CATSPERG, AC067969.2, MAP4K1, EIF3K, ENSG00000267375, AC011455.1, FBXO17, AC011455.6, AC010605.1, ENSG00000278813, DYRK1B, ZNF780B, MAP3K10, PLD3, C19orf47, CYP2T1P, EXOSC5,
BCKDHA, CEACAM3, CD79A, ERFL, ATP1A3, ENSG00000285505, XRCC1, L34079.3, CADM4, ZNF235, MIR8085, RELB, RTN2, PPM1N, OPA3, GPR4, GIPR, AC074212.1, ENSG00000267395, PNMA8A, PPP5D1P, PTGIR, ENSG00000279161, CCDC9, AC008532.1,
DHX34, ENSG00000288827, BICRA, AC010519.1, BICRA-AS2, ENSG00000268186, LMTK3, BCAT2, DHDH, SAXO3, NTF4, AC008687.3, ENSG00000283663, LIN7B, PTH2, GFY, ALDH16A1, SCAF1, PRMT1, PTOV1, PTOV1-AS1, KCNC3, NR1H2, POLD1, SMIM47,
KLK1, KLK4, KLK9, ENSG00000269741, ETFB, AC008750.5, ENSG00000289967, ENSG00000269388, LINC01530, ZNF615, ZNF432, AC011468.5, ZNF480, LOC137778871, ZNF611, ZNF888, ENSG00000269646, ZNF415, ZNF525, MIR515-2, RNU6-751P, MIR522, MIR516A2, MIR519A2, LENG1,
MIR4752, LAIR1, ENSG00000235181, NCR1, AC010327.8, SYT5, HSPBP1, RPL28, ZNF580, CCDC106, NLRP5, ZNF548, ENSG00000269533, ZNF749, ZNF416, ZNF530, ZNF606, ZNF606-AS1, LINC02560, CHMP2A, UBE2M, MZF1, FAM110C, TMEM18, AC105450.1,
MYT1L, ADI1, LOC124907725, COLEC11, AC010907.2, AC010729.2, ENSG00000290050, AC093904.1, ADAM17, ENSG00000271855, YWHAQ, TAF1B, LOC105373422, KLF11, LOC101929691, ODC1, ENSG00000257135, LINC01954, AC092687.1, E2F6, ENSG00000287881, OSR1, ENSG00000235911, ENSG00000290108, AC012506.2,
ATAD2B, WDCP, FKBP1B, SF3B6, DNAJC27, DNAJC27-AS1, AC013267.2, DNMT3A, ADGRF3, DRC1, CIB4, KCNK3, TMEM214, AGBL5-AS1, AGBL5, AC013472.3, CGREF1, ABHD1, LOC105374378, BABAM2, RBKS, ENSG00000242915, LOC124907748, ENSG00000270422, DPY30,
ENSG00000288937, ENSG00000289727, NLRC4, BIRC6-AS2, LTBP1, STRN, HEATR5B, GPATCH11, PIRAT1, ENSG00000235848, LINC02613, ENSG00000271443, RNU4-63P, PKDCC, VDAC1P13, THADA, C1GALT1C1L, ENSG00000219391, PPM1B, ENSG00000273106, ENSG00000285542, EPAS1, CRIPT, PIGF, ENSG00000239332,
ENSG00000201010, NRXN1, NRXN1-DT, AC010967.2, CHAC2, ENSG00000289065, ENSG00000233723, AC007100.1, AC010733.2, RPS4XP5, ENSG00000228872, ENSG00000289943, VPS54, AC012368.1, LINC01805, AFTPH, ENSG00000260101, AC007880.1, VTRNA2-2P, LINC01873, ENSG00000232046, APLF, FBXO48, ANTXR1, NFU1,
SNRNP27, LINC01816, C2orf42, RN7SL160P, ENSG00000233870, DYSF, CYP26B1, RAB11FIP5, AC010913.1, EGR4, DUSP11, ENSG00000271536, TET3, AC073046.1, ENSG00000257800, BOLA3, BOLA3-DT, ENSG00000264324, DCTN1, TTC31, DOK1, AC005034.3, ENSG00000200488, LINC01815, LINC01964,
POLR1A, PTCD3, IMMT, AC009309.1, ENSG00000284879, IGKV3-7, ENSG00000288960, SLC2AXP1, PROM2, AC009237.15, DUSP2, SNRNP200, ARID5A, CNNM3, FAM178B, MITD1, MRPL30, LONRF2, AC092168.2, IL18RAP, ENSG00000230690, AC068057.1, POU3F3, AC018730.1, MRPS9,
MRPS9-AS2, AC005040.2, ENSG00000236877, SULT1C3, GCC2, RPL10P5, ENSG00000259863, SH3RF3, AC011753.2, SEPTIN10, SOWAHC, NPHP1, AC017002.6, TMEM87B, CHCHD5, CKAP2L, DPP10, DPP10-AS1, LOC102723413, INSIG2, ENSG00000226856, AC012508.1, AC012508.2, POLR2D, VMA22,
NCKAP5-AS1, NCKAP5-AS2, RNA5SP104, ENSG00000289974, AC013265.1, QTMAN, ACVR2A, EPC2, MMADHC, MMADHC-DT, RND3, RBM43, AC079790.1, RPRM, GALNT13, LOC105373696, AC096589.1, PKP4, CCDC148, RNU2-21P, MIR6888, BAZ2B-AS1, KRT18P46, EIF3EP2, GCG,
XIRP2, CERS6, ENSG00000214369, METTL5, SP5, HAT1, METAP1D, CDCA7, RPSAP24, GPR155, ENSG00000226853, ATF2, AC096649.1, ENSG00000226363, LOC105373757, ENSG00000225808, AGPS, AGPS-DT, PDE11A, PRKRA, PJVK, NUP35, ENSG00000286152, ZNF804A, LOC105373780,
ENSG00000224323, COL5A2, NEMP2, NEMP2-DT, AC006460.1, GLS, AC005540.1, MYO1B, MYO1B-AS1, DNAH7, STK17B, HECW2, ENSG00000225979, AC004464.1, ORC2, ENSG00000183308, SCYL2P1, STRADB, TRAK2, TMEM237, AC007279.2, AC079354.3, CARF, WDR12, NBEAL1,
PPIAP68, ENSG00000227946, ADAM23, CREB1, ENSG00000223725, SAILR, ERBB4, SPAG16, ENSG00000196096, PECR, TMEM169, PLCD4, CFAP65-AS1, AC093083.1, FARSB, MOGAT1, WDFY1, ENSG00000286239, MRPL44, AC062015.1, COL4A4, SLC19A4P, CCL20, ENSG00000283451, ITM2C,
PSMD1, ARMC9, MIR1244-1, SCARNA5, SCARNA6, UGT1A6, HJURP, MSL3P1, AGAP1, AC112721.2, LRRFIP1, UBE2F, UBE2F-SCLY, IFT54, MIR4786, AC124861.2, GPC1, DUSP28, MAB21L4, ATG4B, DTYMK, D2HGDH, AC114730.1, ENSG00000215023, AL034548.1,
NRSN2-AS1, TRIB3, RBCK1, TBC1D20, SRXN1, C20orf202, SNPH, AL359916.1, LZTS3, ENSG00000289183, ADAM33, SIGLEC1, LINC01730, LINC01433, ADRA1D, ENSG00000252096, SLC23A2, TMEM230, GPCPD1, TRMT6, MCM8, ENSG00000286235, ENSG00000271565, JAG1, AL161938.1,
ENSG00000271298, ESF1, NDUFAF5, MACROD2-IT1, ENSAP1, KIF16B, SNORD17, PET117, AL049646.1, RN7SL690P, ENSG00000280229, KIZ, XRN2, AL117332.1, ENSG00000278410, FOXA2, THBD, CD93, RNA5SP478, NAPB, CST9LP2, ENSG00000286117, ENSG00000232595, CSTP2, CST2,
NINL, ENSG00000282870, DUX4L34, DEFB115, BCL2L1, TPX2, ENSG00000289492, DUSP15, NOL4L, C20orf203, MAPRE1, BPIFA4P, BPIFB1, SNTA1, E2F1, GGT7, TRPC4AP, CEP250, ENSG00000231470, MYL9, DLGAP4-AS1, RAB5IF, MTCL2, AL034422.1, SNHG17,
RALGAPB, ENSG00000233711, SGK2, HNF4A, R3HDML-AS1, STK4, ENSG00000283142, LOC101929863, SYS1, SYS1-DBNDD2, WFDC3, ACOT8, ZSWIM3, SLC35H1, LOC124904917, ELMO2, EYA2, AL133342.1, SPATA2, UBE2V1, RIPOR3, AL109610.1, ENSG00000287886, MC3R, MIMS2,
AURKA, CSTF1, ENSG00000280387, RAE1, ENSG00000291067, VAPB, MIR298, AL132655.2, ENSG00000225806, SYCP2, ENSG00000228340, LOC105372705, RPS21, RPS21-DT, AL096828.5, NKAIN4, ARFGAP1, PPDPF, AL121829.2, GMEB2, MHENCR, ARFRP1, ZGPAT, SLC2A4RG, RBMX2P1,
ENSG00000279390, NRIP1, CXADR, CHODL, ENSG00000226818, AP000477.2, ADAMTS5, ENSG00000236056, BACH1-IT3, TIAM1-AS1, SOD1, ENSG00000234509, AP000254.2, SCAF4, CFAP298, CFAP298-TCP10L, EPCIP, DONSON, ENSG00000237945, MIR802, DOP1B, RNU6-696P, LOC105372802, ENSG00000288266, LCA5L,
SH3BGR, B3GALT5-AS1, PRDM15, HSF2BP, RRP1B, ENSG00000288593, TRAPPC10, ENSG00000274225, PTTG1IP, ENSG00000289009, POFUT2, ENSG00000223768, ENSG00000273796, ENSG00000288885, ENSG00000205424, MCM3AP-AS1, ADA2, ENSG00000231004, ATP6V1E1, MIR648, SEPT5-GP1BB, PRODHLP, KRT18P5, RN7SL812P, UBE2L3,
SDF2L1, ENSG00000224086, TOP3B, ENSG00000232603, BCRP4, AP000345.2, ZNF70, SMARCB1, SLC2A11, AP000350.5, AP000356.1, AL022323.4, KIAA1671, GRK3, GRK3-AS1, Z99774.1, MIATNB, ENSG00000275942, ENSG00000231369, ENSG00000289489, TTC28, HSCB, AL031186.1, THOC5, AC004882.3,
ENSG00000248751, SF3A1, CCDC157, GAL3ST1, SLC35E4, AC005005.3, PATZ1, PRR14L, DEPDC5, ENSG00000236054, ISX, RASD2, MTCO2P20, MTCO1P20, Z80897.1, NCF4-AS1, ENSG00000235237, LOC100506271, GGA1, PLA2G6, TMEM184B, TPTEP2-CSNK1E, JOSD1, GTPBP1, AL021707.3,
AL021707.5, TAB1, ENSG00000289841, CSDC2, LOC105373044, C22orf46P, RRP7A, SERHL2, RN7SKP80, SULT4A1, PHF21B, ENSG00000235347, ENSG00000182257, ENSG00000197182, CDPF1, ENSG00000289858, LINC02925, LOC105377205, ZBED4, MIR6821, DENND6B, CHKB, CHKB-DT, AC000050.1, LINC01266,
ENSG00000275981, ARL8B, ENSG00000214041, OGG1, CAMK1, SLC6A11, SLC6A1, ENSG00000290072, SNORA7A, LINC00620, NR2C2, FGD5-AS1, EAF1, METTL6, ENSG00000226441, LOC105376975, ENSG00000228956, RNU6-788P, UBE2E1, ENSG00000289130, ENSG00000265028, ENSG00000272554, ENSG00000213871, ENSG00000271943, OSBPL10,
ZNF860, SUSD5, LINC01811, ARPP21, GOLGA4-AS1, ACAA1, EXOG, GORASP1, TTC21A, LOC105377035, AC104850.2, RN7SL411P, ZNF621, RPL5P10, CCK, ENSG00000289558, CCDC13, ZNF662, RN7SL517P, ABHD5, ENSG00000271192, AC006058.3, TCAIM, AC104187.1, ENSG00000186448,
ENSG00000233509, KIAA1143, KIF15, LRRC2-AS1, AC104304.3, TMIE, NBEAL2, ENSG00000236409, RPS27P30, ZNF589, SLC26A6, SLC25A20, RHOA, TCTA, ENSG00000290318, GMPPB, HYAL3, NAA80, LOC101928965, CISH, PARP3, RRP9, ABHD14A-ACY1, ABHD14A, ENSG00000272762,
ALAS1, RNU6-856P, CACNA1D, CHDH, IL17RB, SELENOK, ENSG00000289063, CABYRP1, ENSG00000240708, ENSG00000239831, ENSG00000272146, PXK, PDHB, CFAP20DC, ENSG00000243295, AC126121.2, SNRPB2P1, LOC124906379, RPLP0P8, UBA3, ARL6IP5, PROK2, LOC105377156, AC134508.2, SHQ1,
FAM86DP, LINC02018, RN7SKP284, ARL13B, PROS1, ENSG00000242911, MTHFD2P1, CRYBG3, ENSG00000282527, ENSG00000239445, PDLIM1P4, DCBLD2, AC091212.1, ADGRG7, AC020651.2, IFT57, HHLA2, ENSG00000241257, ENSG00000242242, ABHD10, LOC105374041, ENSG00000242770, LINC02044, SPICE1, ENSG00000285943,
QTRT2, CCDC191, AC093010.2, ZBTB20-AS3, AC092468.1, ENSG00000251012, UPK1B, RPS26P21, TMEM39A, FSTL1, POLQ, ILDR1, KPNA1, LOC107984000, SEMA5B, RNU6-143P, OR7E130P, CHCHD6, PRR23E, ENSG00000289641, ENSG00000290035, SEC61A1, COPG1, HMCES, AC137695.3,
ASTE1, NEK11, NUDT16L2P, NUDT16-DT, DNAJC13, AC022296.4, CDV3, RYK, MSL2, ENSG00000214283, COPB2, COPB2-DT, RPL31P21, RASA2-IT1, TPT1P3, RNU6-509P, GK5, CPB1, RNF13, SELENOT, LOC101928105, MED12L, AADAC, RAP2B, LINC01487,
STRIT1, PLCH1, SLC66A1LP, ENSG00000277143, IQCJ, ENSG00000243116, IL12A, IL12A-AS1, ARL14, LINC02023, BCHE, AC069243.1, ENSG00000244193, RPL22L1, NAALADL2, AC008180.2, AC104640.1, LINC00501, AC026355.3, KCNMB2, ZMAT3, ENSG00000240429, AC007620.2, ACTL6A, FLYWCH1P1,
LAMP3, MAP6D1, PARL, ENSG00000283765, MIR4448, AC131235.3, EIF2B5, VWA5B2, ECE2, VPS8, EHHADH, EIF4A2, AC112907.3, ENSG00000224563, UTS2B, CCDC50, PYDC2, ENSG00000286624, AC069421.3, LRRC15, LSG1, FAM43A, FAM151AP1, MUC20, PPP4R2P2,
ENSG00000289219, DYNLT2B, TM4SF19-AS1, ENSG00000272741, RNU6-42P, LRCH3, PCGF3, ENSG00000289983, IDUA, AC147067.1, SLBP, POLN, HAUS3, ENSG00000290263, ZFYVE28, CFAP99, FAM193A, RNU6-204P, ENSG00000288589, ENSG00000237170, STX18, STX18-AS1, KIAA0232, SORCS2, AFAP1-AS1,
RNA5SP152, RNA5SP155, ZNF518B, ENSG00000287154, ENSG00000250634, C9orf78P2, C1QTNF7-AS1, FGFBP2, TAPT1, NCAPG, DCAF16, LCORL, SLIT2, DHX15, ENSG00000251638, SEPSECS, ENSG00000281501, AC093606.1, AC093689.1, RELL1, PGM2, TMEM156, CHRNA9, APBB2, UCHL1,
UCHL1-DT, GNPDA2, NIPAL1, CNGA1, SLAIN2, FRYL, SPATA18, USP46, SCFD2, FIP1L1, ENSG00000282278, SRD5A3, ENSG00000288695, NMU, CRACD, RPL17P20, NOA1, IGFBP7-AS1, AC013724.1, AC093725.2, AC019133.1, RPS23P3, ODAM, DCK, UMLILO,
INKILN, CXCL5, ENSG00000287037, PPBPP2, BTC, PARM1, RCHY1, THAP6, CDKL2, CXCL10, FAM47E-STBD1, STBD1, ENSG00000289515, CCDC158, ENSG00000234036, CCNG2, CXCL13, ENSG00000289379, ANXA3, LINC00989, PRKG2, ENSG00000234568, HNRNPDL, ENOPH1, ENSG00000227304,
PLAC8, AC104063.1, PTPN13, ENSG00000284968, KLHL8, MIR5705, HSD17B11, SPP1, PPM1K, PPM1K-DT, ENSG00000251523, ENSG00000279913, AC097459.1, PPP3CA-DT, MTND5P5, SLC9B2, TBCK, AIMP1, GIMD1, OSTC, SEC24B, SEC24B-AS1, MCUB, PITX2, ENSG00000243280,
AP1AR, ENSG00000260526, ENSG00000228814, LOC102723896, CAMK2D, AC106892.1, PRSS12, ENSG00000230671, ENSG00000291201, SEC24D, SYNPO2, MYOZ2, GTF2IP12, ENSG00000291203, PDE5A, PRDM5, EXOSC9, CCNA2, BLTP1, ENSG00000250322, ENSG00000249795, HSPA4L, EEF1A1P35, LINC02511, ENSG00000248795,
NOCT, ENSG00000249661, INPP4B, AC097658.2, ARHGAP10, AC112242.2, AC097375.4, AC080078.1, MIR4453HG, MIR4453, RNF175, LRAT, NPY2R, ENSG00000250538, GUCY1B1, FNIP2, NAF1, NPY1R, NPY5R, FAM218A, LINC01179, LOC124900181, ENSG00000279384, NEK1, ENSG00000198948,
GALNT7-DT, HMGB2, ENSG00000288728, LOC105377543, LOC100131553, SPATA4, NEIL3, LOC124900824, ENSG00000249096, LOC124900589, CASP3, PRIMPOL, SNX25, KLKB1, AC109517.1, MTNR1A, ENSG00000250971, SPICP4, EXOC3, ENSG00000221990, CEP72, ENSG00000249650, AC026740.1, AC116351.2, ENSG00000288549,
ADAMTS16, ADAMTS16-DT, MED10, ENSG00000287031, LINC02226, MIR4458HG, AC091965.1, TAS2R1, CCT5, ATPSCKMT, ENSG00000271980, ENSG00000251196, OTULIN, OTULIN-DT, ENSG00000272057, RETREG1-AS1, AC022113.1, GUSBP1, CDH10, PDZD2, ENSG00000251062, RNU6-923P, SLC1A3, WDR70, AC010425.1,
ENSG00000248577, C9, GHR, ENSG00000249092, ENSG00000286656, ENSG00000289206, CCL28, TMEM267, AC114956.3, RNU6-480P, AC008966.2, SNX18, GZMA, MIR449C, MCIDAS, MTREX, DDX4, RNA5SP184, PSMC1P4, AC008937.1, PLK2, RNU6-806P, PART1, ENSG00000273701, ENSG00000275634,
ENSG00000288936, RPL35AP14, ADAMTS6, TRIM23, TRAPPC13, SHLD3, NLN, ERBIN, AC010359.3, SREK1, AC025442.1, ENSG00000229666, LINC02242, CCDC125, OCLN, GTF2H2C, BDP1, CARTPT, LOC101060067, ENSG00000251604, ANKRA2, UTP15, ENC1, FAM169A, ENSG00000271714,
RPL27AP5, CERT1, POLK, IQGAP2, ENSG00000289924, AP3B1, ENSG00000248909, LHFPL2, LOC124901020, ENSG00000248170, LYSMD3, MIR2277, ENSG00000287180, GPR150, FABP5P5, ENSG00000289337, AC099509.2, PCSK1, ENSG00000251513, RGMB, CHD1, LOC100289230, ST8SIA4, ENSG00000289912, EFNA5,
AC024587.2, MAN2A1, SLC25A46, HMGB3P16, APC, TMED7, TMED7-TICAM2, COMMD10, ENSG00000271918, ENSG00000239528, LOC124900192, DTWD2, ENSG00000249112, AC011416.3, MEGF10, MEGF10-DT, ENSG00000221562, MIR3936, ENSG00000197536, ENSG00000283782, IRF1, ATP6V0E1P1, AFF4, AFF4-DT, ENSG00000288758,
ENSG00000280104, TCF7, SKP1, PPP2CA, MIR3661, ENSG00000270177, ENSG00000272772, RPS13P6, SMAD5-AS1, AC113382.2, NME5, CDC23, ENSG00000120709, CDC25C, EGR1, PAIP2, RNU5B-4P, AC008667.3, AC008667.4, TMCO6, HARS2, HARS1, PCDHA11, PCDHAC1, TAF7,
PCDHGC5, RBM27, RBM27-POU4F3, DPYSL3, SPINK7, ENSG00000247199, MIR145, ARHGEF37, TIGD6, CSF1R, TNIP1, ENSG00000289970, AC011337.1, SAP30L, SAP30L-AS1, SGCD, CYFIP2, ENSG00000253653, NIPAL4, ENSG00000285868, THG1L, CLINT1, AC025437.2, C1QTNF2, GABRB2,
AC091820.2, WWC1, RARS1, SLIT3, SPDL1, KCNIP1, RN7SL623P, LOC105377727, AC008663.1, LINC01484, DRD1, SFXN1, FAF2, EIF4E1B, MXD3, PRR7, ENSG00000246334, N4BP3, NHP2, ENSG00000289726, ENSG00000289390, PHYKPL, AC008659.1, ZNF354A, CCDC86P2,
ZNF879, AC109479.3, ENSG00000278965, RASGEF1C, RPS8P7, TRIM7, SNORD95, ENSG00000285578, HUS1B, AL033381.1, FOXQ1, FOXC1, BPHL, LOC100507336, PXDC1, ECI2, ECI2-DT, AL136309.4, AL034376.2, KU-MEL-3, AL136307.1, AL162719.1, ENSG00000288860, SNRNP48, TXNDC5,
LOC101928253, GFOD1, ENSG00000286316, CD83, ENSG00000285639, ENSG00000289958, GMPR, ATXN1, ENSG00000229931, RNA5SP204, KIF13A, DEK, RNF144B, AL357052.1, ENSG00000217314, E2F3, ENSG00000260455, TDP2, ACOT13, AL133268.2, H2AC4, H3C3, H4C3, H3C7, H2BC9,
H2AC10P, H3C8, H2BC10, ENSG00000290789, BTN2A3P, HMGN4, H4C13, ZSCAN9, ZSCAN26, ENSG00000276302, ENSG00000286819, Z98745.2, ENSG00000287279, HCG9, TRIM31, ENSG00000229068, MRPS18B, PPP1R10, RN7SL353P, LINC00243, POU5F1, HLA-C, ENSG00000288813, NFKBIL1, ABHD16A,
MSH5, MSH5-SAPCD1, HLA-DRB6, HLA-DQB1, HLA-DPA1, MIR3934, UQCC2, ILRUN-AS1, BLTP3A, PPARD, MAPK13, PPIL1, TBC1D22B, TMEM217, TMEM217B, ENSG00000204110, ENSG00000229559, BTBD9-AS1, ENSG00000231150, ENSG00000231276, ENSG00000290034, TREML2, MDFI, FRS3, BICRAL,
CNPY3, ENSG00000287825, RRP36, POLR1C, RSPH9, HSP90AB1, ENSG00000271857, RCAN2, ADGRF1, TNFRSF21, CENPQ, MMUT, PGK2, LOC101927020, GSTA4, RN7SK, FBXO9, RPL7AP34, PTP4A1, AL135905.1, LOC128125822, HNRNPDP2, AL606923.2, LMBRD1, B3GAT2,
AL136164.1, ENSG00000279289, RIMS1, KHDC1, ENSG00000290002, MTO1, ENSG00000279790, LOC105377858, CDC50A, RNU6-1338P, IRAK1BP1, HMGN3, SH3BGRL2, LOC100422671, ELOVL4, LOC124901351, AL078599.2, TENT5A, PGM3, CEP162, ENSG00000111850, ORC3, RARS2, AKIRIN2, PNRC1-DT,
PM20D2, FBXL4, CD24, RPL3P7, OSTM1, ENSG00000230290, ENSG00000220506, ENSG00000236347, HS3ST5, TSPYL1, DCBLD1, GOPC, MCM9, AL137009.1, TBC1D32, ENSG00000289871, HSF2, FABP7, CLVS2, AL591428.1, NCOA7, TRMT11, CENPW, EEF1DP5, RPL5P21,
SAMD3, MIR548H5, VNN1, RBM11P1, HMGB1P13, AL596188.1, HBS1L, LOC124901405, MTFR2, LINC02539, PERP, ENSG00000287820, MIR3668, ADGRG6, ENSG00000229017, ENSG00000278206, LTV1, AL023283.1, FBXO30, EPM2A-DT, GRM1, RAB32, ADGB, AL138916.1, RPSAP40,
KATNA1, PLEKHG1, RNU6-813P, ENSG00000217372, FBXO5, AL080276.2, AL357075.3, ENSG00000275419, ENSG00000220347, ARID1B, LOC115308161, ENSG00000288910, MIR3692, SYTL3, AMZ2P2, ENSG00000213076, MRPL18, TCP1, SLC22A3, LOC112267969, AGPAT4, PACRG, PRKN, PACRG-AS1, LINC00602,
MIR3939, ENSG00000289838, AFDN, AL136129.1, LINC00242, AL603783.1, PDCD2, AC093627.1, LINC03014, LINC03015, AC093627.7, PDGFA, ADAP1, MIR339, AC073957.1, GPR146, AMZ1, PFDN4P1, AC024028.1, FOXK1, RNF216P1, RBAK, RBAK-RBAKDN, WIPI2, AC092171.4,
ENSG00000235944, ENSG00000291099, CYTH3, DAGLB, ZNF853, ZNF12, ENSG00000290835, MIOS, ENSG00000272894, PHF14, ENSG00000230879, LRRC72, AC005014.2, TMEM196, ITGB8-AS1, RAPGEF5, SPMIP4, ENSG00000288962, SNX10-AS1, HOXA1, ENSG00000276528, ENSG00000276771, HOXA3, ENSG00000272801, ENSG00000273433,
TRIL, PLEKHA8, ZNRF2, AC018637.1, ENSG00000237004, KBTBD2, BBS9, RP9, TBX20, ENSG00000289335, AOAH-IT1, GPR141, ENSG00000290149, SFRP4, TRGC1, TRGV7, CFAP144P1, YAE1-DT, YAE1, ENSG00000106540, AC004837.3, RALA, AC004837.4, LUARIS, BLVRA,
LINC00957, POLM, GCK, DDX56, H2AZ2, H2AZ2-DT, IGFBP1, LOC105375268, FIGNL1, ENSG00000290114, SEPTIN14, ZNF736, ZNF273, ENSG00000223476, MTDHP1, ENSG00000282381, RNU6-912P, CRCP, ENSG00000290090, AUTS2, GALNT17, MIR3914-1, MIR3914-2, ENSG00000289042, GTF2IP4,
CLDN3, AC099398.1, ELN-AS1, ENSG00000279005, SNORA14A, MDH2, SRRM3, FGL2, ENSG00000251276, ELAPOR2, ABCB4, LRRD1, GATAD1, TMBIM7P, RNU6-10P, CCZ1P1, ENSG00000284707, BAIAP2L1, AC004893.3, ZSCAN21, STAG3, GPC2, CASTOR3P, NYAP1, AC092849.3,
SLC12A9, SLC12A9-AS1, COL26A1, MYL10, CUX1, SH2B2, ENSG00000290830, RASA4, FAM185A, AC105052.5, PMPCB, RELN, KMT2E, ENSG00000239569, ENSG00000242154, RINT1, CCDC71L, PIK3CG, ENSG00000230192, LSMEM1, LOC124901813, TES, ENSG00000004866, MIR6132, ST7-AS2,
ENSG00000287829, ANKRD7, NDUFA5, LMOD2, LOC105375483, POT1, IMPDH1, ENSG00000241102, COPG2, AC234644.2, MIR29B1, RNU6-1010P, AC009365.4, CHCHD3, RNU6-92P, EXOC4, RPS15AP23, AC008154.1, AKR1B1, SLC13A4, LOC105375523, MIR490, ENSG00000234352, KIAA1549, ZC3HAV1,
UBN2, DENND11, TRBV7-2, PRSS2, TRBJ1-4, TRBJ1-3, TRBJ1-5, TRBJ1-1, TRBJ1-2, AC245427.2, ENSG00000179420, ENSG00000290761, TMEM139, LOC154761, ENSG00000183122, LOC124901859, AC005229.4, LOC155060, ATP6V0E2, ATP6V0E2-AS1, AC006008.1, GIMAP5, DRC11L, WDR86-AS1, RHEB,
ACTR3B, ENSG00000289146, LOC105375587, RNF32-DT, AC004975.2, ENSG00000231980, AC007269.1, ENSG00000229435, ERICH1, MYOM2, MCPH1, MCPH1-DT, GS1-24F4.2, XKR5, LINC02950, ENSG00000270966, TNKS, MSRA, ENSG00000260093, AC034111.2, RPL17P29, MTMR9, AF131216.4, FAM167A, FDFT1,
DEFB135, AC018437.2, AC124069.1, PSD3, DMTN, BMP1, POLR3D, MIR320A, PIWIL2, ENSG00000254272, PDLIM2, LOC105379321, AC105046.2, ENSG00000253125, LOC254896, ENSG00000284956, RPL23AP55, ENTPD4, ENSG00000253390, ADAM7-AS2, EBF2, ENSG00000253813, CLU, KIF13B, LOC107986935,
AC131254.2, LINC02209, ENSG00000279041, GSR, TEX15, ENSG00000247134, MAK16, BRF2, RAB11FIP1, ASH2L, DDHD2, AC084024.4, HTRA4, NKX6-3, PLAT, AC090739.1, SMIM19, CHRNB3, HOOK3, POMK, HGSNAT, ENSG00000254342, ASNSP1, CEBPD, ENSG00000253455,
ENSG00000228801, ENSG00000253924, RB1CC1, ENSG00000288818, LYPLA1, LINC01606, AC104350.1, AC022182.1, MTFR1, CRH, RNA5SP268, RN7SKP29, ENSG00000247570, NCOA2, TRAM1, LACTB2-AS1, AC027018.1, PEX2, ENSG00000288756, AC062004.1, MRPS28, MIR5708, RNU2-71P, ENSG00000289242, ENSG00000240427,
ENSG00000251521, PSMC2P2, LOC107986954, CPNE3, RMDN1, AC090572.3, OSGIN2, CALB1, LOC124906712, NECAB1, PIP4P2, SLC26A7, ZNF317P1, AC010834.1, FSBP, AC068189.1, ENSG00000278914, ANKRD46, RNU4-83P, LOC100419977, GRHL2-DT, ENSG00000289048, LOC101927245, AC012564.1, ENSG00000253582,
ANGPT1, AC091010.1, EMC2, KCNV1, AC084114.1, COLEC10, LOC101927513, TAF2, AP005717.2, DSCC1, DEPTOR, ENSG00000245330, AC016405.2, ENSG00000250727, ENSG00000237586, AC084116.2, PRNCR1, POU5F1B, AC131568.1, ADCY8, AF228727.1, TMEM71, NDRG1, ENSG00000283197, LOC101927822,
AC105180.1, KHDRBS3, AC040914.1, ENSG00000253915, ASTILCS, TSNARE1, AC134682.1, AP006547.1, THEM6, LNCOC1, AC108002.1, LYNX1, MAFA, LOC100310756, MROH6, ENSG00000255050, ENSG00000181135, SACK1H, IQANK1, PUF60, ENSG00000287222, GRINA, HSF1, BOP1, DGAT1,
FBXL6, ADCK5, TMEM276-ZFTRAF1, SLC33A2, ARHGAP39, ZNF7, ZNF250, DOCK8, RPL12P25, H3P29, DMRT2, GLIS3-AS1, PLPP6, ECM1P1, AL136980.1, ERMP1, AL354707.1, RN7SL849P, ENSG00000214121, ZDHHC21, ACER2, KLHL9, MIR31, CDKN2A, CDKN2B-AS1,
DMRTA1, MOB3B, ENSG00000285103, B4GALT1, B4GALT1-AS1, AQP3, NOL6, SUGT1P1, TRBV23OR9-2, UBE2R2-AS1, TUBB4BP2, UBAP1, MYORG, STOML2, GNE, ENSG00000215283, POLR1E, DCAF10, ENSG00000243085, MIR1299, MIR4477A, ENSG00000232815, AL161457.1, PRKACG, ENTREP1,
APBA1, AL162412.1, KLF9, RN7SL726P, CEMIP2, C9orf57, ENSG00000286823, NMRK1, OSTF1, FOXB2, VPS13A, VPS13A-AS1, SPATA31B1P, RPS2P34, FRMD3-AS1, HNRNPK, RMI1, ENSG00000213711, GOLM1, C9orf153, ENSG00000270688, LINC02872, CTSL, SPATA31E1, SPIN1,
LOC124902204, DIRAS2, SYK, AL355607.1, NFIL3, CENPP, NOL8, ZNF484, FGD3, AL583839.1, FBP1, HSD17B3, PRXL2C, TDRD7, AL512590.3, FOXE1, AL354726.1, ENSG00000224001, ANKS6, TGFBR1, SEC61B, ALG2, ENSG00000271086, TMEFF1, CAVIN4,
PLPPR1, MRPL50, RNF20, ABCA1, TMEM38B, ENSG00000228366, ENSG00000228948, ENSG00000289987, TMEM245, ZNF483, DNAJC25, DNAJC25-GNG10, LRRC37A5P, SNX30-DT, MUPP, ZFP37, POLE3, C9orf43, WHRN, TLR4, ENSG00000285082, MEGF9, STOM, LOC102723324, RBM18,
MRRF, PTGS1, OR1N1, ZBTB26, RABGAP1, ENSG00000286718, AC006450.1, MIR181A2HG, ENSG00000253079, ENSG00000279137, ZBTB43, SLC2A8, TOR2A, CDK9, MIR3960, MIR2861, ENG, ST6GALNAC6, PIP5KL1, EEIG1, NAIF1, BBLN, GLE1, DYNC2I2, ENSG00000234705,
PKN3, SPOUT1, ENSG00000204055, LINC01503, C9orf50, ASB6, TOR1B, TOR1A, C9orf78, USP20, AL158207.2, ASS1, ENSG00000236658, LOC124900284, ENSG00000288841, MED27, BARHL1, MIR548AW, RPL7A, SNORD24, REXO4, FAM163B, VAV2, PPP1R26, PAEP,
GLT6D1, KCNT1, QSOX2, LCN10, ENSG00000224662, ENSG00000288873, PTGDS, ENSG00000284341, UAP1L1, TOR4A, BX255925.4, MRPL41, ZMYND19, MT-TF, MT-RNR1, GTPBP6, SLC25A6, ENSG00000169093, ENSG00000169084, ZBED1, MIR4770, STS, PUDP, MIR4767, PNPLA4,
LOC105373133, ENSG00000233357, MIR6086, GPM6B, MOSPD2, ENSG00000288980, PIGA, ZRSR2, CDKL5, PPEF1, BCLAF3, RPS6KA3, ENSG00000289084, CXorf58, APOO, ZFX-AS1, POLA1, ENSG00000224589, NR0B1, SYTL5, MED14, ENSG00000234636, ENSG00000270069, KRABD4, RP2,
ENSG00000288759, UBA1, ARAF, ENSG00000289890, MIR4769, SYN1, ZNF182, SPACA5, PORCN, PORCN-DT, TBC1D25, WAS, HDAC6, PQBP1, TIMM17B, PIM2, OTUD5, GRIPAP1, TFE3, ENSG00000289245, PRICKLE3, SYP, CPSF1P2, ENSG00000224556, FAM156A,
PFKFB1, SPIN3, ARHGEF9, LOC128031833, LAS1L, MSN, MIR223HG, ENSG00000226820, BMI1P1, OPHN1, KIF4A, PDZD11, RTL5, CHIC1, MAP2K4P1, RN7SL648P, MIR374A, UPRT, ATP7A, ENSG00000248503, UBE2DNL, MIR361, RPA4, NCKAP1P1, TRMT2B,
ARMCX6, ARMCX2, AL035427.1, AL035427.2, GPRASP3, BEX1, TCEAL4, TCEAL1, RAB9B, RNF128, ENSG00000289870, TMEM164, RNA5SP512, MIR4329, PLS3, KLHL13, PGRMC1, SLC25A5, SLC25A5-AS1, RPL39, LOC107985694, AKAP14, RHOXF1-AS1, TMEM255A, MCTS1,
GLUD2, ENSG00000179101, FERP1, MEMO1P4, CHCHD2P1, ENSG00000237331, RNU6-122P, ENSG00000225689, OCRL, ENSG00000241418, RNA5SP514, ENSG00000235190, RAP2C, RAP2C-AS1, ENSG00000224908, MIR18B, MIR20B, MIR19B2, MIR106A, MIR363, MIR92A2, CCDC160, PABIR3, PABIR2, SMIM10L2B,
ZNF449, ZNF75D, ENSG00000225400, AL683813.1, H2AQ1P, FGF13, LDOC1, SPANXA2-OT1, MIR513C, FMR1, FMR1-AS1, ENSG00000274086, MAGEA11, CD99L2, HMGB3, LOC124905237, PNMA6E, CCNQ, ABCD1, IDH3G, SSR4, TMEM187, IRAK1, MIR718, LAGE3
